# MAP kinase serine/threonine phosphatase activity

Organism: Macaca mulatta
Source: Gene Ontology annotations
Aspect: molecular function
Evidence codes: IEA electronic annotation

Catalysis of the reaction: MAP kinase threonine phosphate + H2O = MAP kinase threonine + phosphate and MAP kinase serine phosphate + H2O = MAP kinase serine + phosphate.

Genes annotated directly (2):
- DUSP4 (dual specificity phosphatase 4): enables, IEA
- PPA1 (inorganic pyrophosphatase 1): enables, IEA

Identifier: GO:1990439
Parent terms: is a protein serine/threonine phosphatase activity; is a MAP kinase phosphatase activity
